Set: PMC6241693-copd-13-3733.nxml--PIK3CA PIK3CA
Species: Homo sapiens
Database: Enrichr library Rummagene kinases
Study: PMC6241693
Set type: gene sets mined from supplementary tables of open-access papers
Resource: https://rummagene.com/

Genes (54):
FOXO3, ELK1, CDX2, NR5A2, LBX2, FOXK1, ZNF354C, FOXM1, FOXO4, GATA1, MEOX2, GATA4, HOXC13, FOXC1, FOSL1, FOXD3, HOXD13, CREB1, HMX3, NR1H4, JUNB, FOXO1, EVX2, FOXG1, FOXO6,
FOXD2, FOSL2, HOXA1, HOXA13, HOXB13, EVX1, KLF6, GATA5, FOXL1, CDX1, EMX1, MIXL1, LMX1A, FLI1, HMGA1, ELF1, JUN, GSX2, ALX3, GATA3, MEF2D, ETS2, GSX1, BCL6, MSX2,
HOXB5, FOXI1, FOXP3, HOXA2
